ZNF320 (zinc finger protein 320)
Homo sapiens, ChEA3 tissue library, muscle

Content: genes co-expressed with the factor in samples of this tissue

Co-expressed genes (300):
ZNF8 ZNF431 ZNF611 ZNF43 ZNF382 ZNF486 ZNF826P ZNF665 ZNF626 TRIM73 ZNF713 ZNF850 ZNF765 ZNF766 ZNF677 ZNF483 ZNF791 ZNF254 ZNF347 ZNF813 EPB41L4A ZFP14 ZNF506 GPALPP1 ZNF83
ZNF430 ZFP82 PXYLP1 LRRC57 STRC ZNF660 ZNF70 RP11-111M22.2 ZNF793 FAM227A ZNF714 CFAP221 SLC4A8 ZNF529 ZNF675 SPN MRPS17P1 CNOT2 ZBTB8A TMEM67 ZBTB8B ZNF154 SYTL1 ZNF429 PAAF1
ZNF445 ZNF225 ZNF440 ZNF587 CYP4F8 SSBP2 ZNF439 ZNF549 ZNF708 TYW5 ZNF141 CHST6 ATG10 TRMT9B HAMP ZNF891 NANOG ZKSCAN3 ZNF321P CCDC90B CDKL5 SCAI RP11-586D19.1 PLEKHA1 ATP6V0A2
MARVELD2 DDX25 SEC14L6 MORN3 SACK1F ZNF681 RABGAP1L CLEC2D ZNF674 DNAAF1 TSLIG3C ZNF492 C2orf92 NEK5 C3orf62 SMAD2 ZNF544 ZNF26 ZBTB37 CCR4 ZNF426 ZNF726 PPIP5K2 ZNF605 SPIRE2
ZNF493 ZNF788P ALG9 TMEM170A SFXN2 UGT1A1 DISP2 EIF4E RP5-1000K24.2 LRIG2 AACS NPFFR1 TRAPPC2 HINFP LINC02898 ATF7IP2 CA5A LRRC74B SLC44A3-AS1 ZNF785 PPP5D1P RP11-526A4.1 ZC3H12B MACROD2 TSPAN10
GPR82 CCDC144CP C2CD3 ZNF101 KRABD5 PEX26 ZNF525 DNAL1 CRYBB2P1 SLC35E3 CAPS ZNF814 ZDHHC15 FLVCR1 ZNF527 PLEKHA5 RNFT2 AGO3 ZNF557 SPP2 MPLKIP CYP27C1 AP4S1 ACBD7 RP5-1063M23.3
CATSPERG ZNF595 ZNF264 CFAP74 ZNF90 MOGAT3 RP11-15G8.1 POU5F1B ZNF829 SLC28A2 CTD-3006G17.2 ZMYM2 CEP43 HELB LRRD1 ZNF562 RBM28 VWA5B1 MAGI2 ALG14 ZNF85 EML6 BCAS4 ZNF200 ARHGEF9
PIGL SLC4A5 GTF2IP7 ZNF345 C2orf81 ZNF100 SANBR NWD1 MARVELD3 SPIB FAM221A CDC20B USP49 NAPG CTB-134H23.3 ANKS4B MYO3B AC110926.4 KIF6 WDR31 MS4A10 TVP23A ZNF114 OPHN1 SIAH3
PRDM5 LY9 PLPP2 ZC3H14 CFAP97D1 ZNF66 ZNF383 RP11-47I22.4 CRX ZC3H12D SIGLEC10 GYG2P1 RP11-402K9.1 KIR3DX1 ODF2L FRRS1L RP11-169L17.3 ZNF93 HTRA4 RASEF USP8 FER1L5 ABCB9 MGAT4C SSTR2
DPY19L2P2 ZNF556 SHPRH SLFN12L ST8SIA1 ZFP42 FSIP2 NOX5 ZNF875 SLC27A5 MCF2L2 ZNF585B SCART1 CNKSR3 GFI1B CREG2 NBPF9 ADAMTSL3 IDO2 EYS CTC-281F24.3 ZNF490 PDE6A DAAM1 CNR2
RP11-226E21.4 HERC2P8 ZNF208 PCDH11X INTU DNAH2 HERC2P5 CCDC30 ANXA13 RP11-307A17.2 TTYH1 HTN3 SYCP1 RPAP2 ALG11 LPAL2 AC073065.3 KLRK1 MACC1 FCRL2 SFT2D2 KIAA1958 SRGAP3 ATP9B PHACTR3
RP11-124L9.2 SDR42E1 LRCH3 IQANK1 ZNF667 NOPCHAP1 RSPH3 SCLY PCDHA4 LRRC36 NIBAN3 PABIR3 SH2D3A ZNF124 ZNG1F AGBL4 AP005901.1 LCLAT1 SHC4 GSG1 ANKUB1 METTL6 AP006285.1 AP006285.2 NLRP12
